# TG(22:2(13Z,16Z)/16:0/22:5(4Z,7Z,10Z,13Z,16Z))

Organism: Homo sapiens
Source: Harmonizome dataset HMDB Metabolites of Enzymes
Set type: metabolite
Association: protein-metabolite associations by manual literature curation
Measurement: association by literature curation

Genes (34):
PNLIPRP2, LPL, PNLIPRP1, DGAT1, PNPLA3, PNPLA4, LIPF, CD36, MOGAT3, LIPE, APOA1, PNLIP, MOGAT1, APOA4, MTTP, CPT2, LIPA, MGLL, APOA5, APOC3, CES1, P4HB, PLB1, LIPG, SLC27A1,
CPT1B, CETP, CEL, APOB, LIPC, MOGAT2, APOE, DGAT2, CPT1A

Link: http://www.hmdb.ca/metabolites/HMDB54363
